GO term: eosinophil fate commitment
Species: Sus scrofa
Database: Gene Ontology annotations
Description: The process in which the developmental fate of a cell becomes restricted such that it will develop into a eosinophil cell. A eosinophil is any of the immature or mature forms of a granular leukocyte with a nucleus that usually has two lobes connected by one or more slender threads of chromatin, and cytoplasm containing coarse, round granules that are uniform in size and which can be stained by the dye eosin.
Identifier: GO:0035854
Synonyms: eosinophil cell fate commitment
Parent terms: is a cell fate commitment; part of eosinophil differentiation
Aspect: biological process
Evidence codes: IEA electronic annotation

Genes annotated directly (1):
- GATA1 (GATA binding protein 1): involved in, IEA
